# nephronophthisis 15

Organism: Rattus norvegicus
Source: Rat Genome Database disease ontology annotations
Evidence codes: ISO sequence orthology

A nephronophthisis that has material basis in homozygous or compound heterozygous mutation in the CEP164 gene on chromosome 11q.

Genes annotated directly (1):
- Cep164 (centrosomal protein 164): ISO from OMIM; ISO from ClinVar PMID:16199547

Identifier: DOID:0111123
Synonyms: CEP164-RELATED CONDITION; NPHP15
Parent terms: is a nephronophthisis
